# hsa-miR-4484

Organism: Homo sapiens
Source: Enrichr library TargetScan microRNA 2017
Set type: predicted targets of a microRNA
Resource: http://www.targetscan.org/

Genes (1907):
DIABLO, RAB8B, GHITM, SEPTIN6, FRAS1, MYCL, SURF1, FRMD6, HOOK1, ZNF611, GALNT1, ZNF552, RBM3, GDAP2, YLPM1, NUP43, FKRP, TRIM67, JADE1, MAP3K2, SORCS3, MCUR1, APP, ENAH, MYF6,
BRD4, PPP2R1B, PGM3, SH3BGRL2, POU2F1, PPP1R14B, CDC5L, STS, NRIP3, C18orf63, CHST6, ZNF592, TNRC6B, GLI2, MEP1A, ATXN1L, AKAP8, HAS3, KYAT1, MXD4, DCLK3, C9orf72, USP45, TRAPPC3, PBLD,
NIPAL3, TMEM158, FOXD1, CBX3, MAP3K9, PID1, RABIF, STC1, PHETA1, SIAH3, SERPINB5, TNKS, CLXN, LEMD3, NCBP2, PALM3, TNFRSF9, SLCO3A1, TNPO1, SIKE1, SLCO2B1, RCN1, GSTCD, BMP3, ARHGEF26,
SLC25A43, RBM47, SLC44A1, TSPAN33, VWA5A, RAPGEF2, TP53INP1, SLC26A2, EXOC7, PCSK2, NELL2, BSN, CERK, ZMPSTE24, GALNT10, SLC35E2B, TNFSF15, DENND5B, TRMT13, KIF24, PTPN20, COPZ1, DRAM1, METTL15, ZFY,
METTL16, C1QTNF6, USP24, SHC2, ZNF780B, PCDHB11, DACT1, GXYLT1, GLUD1, CLINT1, GIT2, CBX5, EBF1, RASSF3, CDH5, MXRA7, RBM33, AGO4, ANXA1, ZIC4, ERLIN2, CHST11, OSMR, ZNF257, BCLAF3,
YTHDC1, IFFO2, PRKCB, LGI2, NDUFA5, ZNF780A, SYNJ1, ZNF544, BEND4, RCAN2, TMPRSS11F, CHD3, FGFR3, SPO11, PARD3B, ADAM22, CCT8L2, HIC2, FNBP1L, THAP5, C6orf89, DCDC2, ST20-MTHFS, CEP170, ITGB1,
FBXW2, UBXN4, DNAJC27, PLCL1, MASP1, GPD2, OPN5, SAXO6, SPIN1, CPEB3, BEAN1, ZNF492, MCC, MXI1, ZNF90, ZIK1, EXOC1, ZNF714, INTS11, WLS, ST8SIA4, PPP2R3A, STEAP2, MYLIP, SYNCRIP,
FERMT2, ENPP4, GPR143, APH1B, UBN1, DHX57, DIRAS3, SMCR8, VSTM4, ARMH3, PCBP2, PPP2R3C, DDHD2, OSBPL8, CD80, EFNA2, MAGEA11, AGFG1, GABPA, TCF7, AFAP1L1, TSLIG3A, ZNF761, SLC7A14, AP1S1,
ATRNL1, SENP5, SSH1, EIF4E, PDXK, TNRC18, PHF21B, MYADM, SLC5A3, SLC30A10, SPATA13, KRTAP5-1, NUP98, MAP7D2, CMKLR1, SLC16A2, STARD13, CHST15, H2BC21, OPRM1, PDE2A, MECP2, ELOVL7, DENND1B, ETV1,
SEMA4B, NFIA, HMMR, DIPK2A, RABEP2, CCDC3, YAF2, VAMP3, ZSCAN22, TGM2, TOLLIP, SNX13, MBP, OTULIN, TBC1D1, KIF1C, FAM241A, CS, LRP1B, NEK1, PLPP1, POLA1, REEP1, ZNF92, RIMBP3B,
PDZD9, LRRC8C, NEBL, XYLT1, CLEC4D, EHD4, BCLAF1, NOL6, ZNF302, MDFIC, CRCP, HDAC9, ACKR2, TFPI2, HSPA12B, BCL2L2-PABPN1, GLYR1, ZNF100, MAP9, GPRIN3, GBA3, MAP2K4, ZNF676, VAT1L, SLC8A1,
PHF21A, ING3, FUT9, MYO6, TIGAR, IFNAR1, RWDD2A, PODN, PGR, MTF1, SSR3, PIK3R1, ZSCAN23, GALNS, ZNF808, CYB561D1, GP2, ARL5B, SLC18A2, KCTD12, ATP11C, ITPRIPL2, PSEN2, ZNF418, EIF1AD,
CDC42BPA, TTPAL, NUP50, TBC1D2B, PGAP1, OTUB2, C19orf53, ST6GAL1, PLEKHO2, NECTIN4, RNF138, C1orf198, CA5B, PPM1B, LRRC8B, IRAK3, HES1, ACVR1C, ZNF200, ZNF740, NPAP1, ANKRD23, ZBED4, DGCR2, EXOC2,
CKAP2, GATAD2B, NALF1, ARK2N, HDIP1, RORA, CREB5, KCNMA1, C8orf44-SGK3, LMTK3, FHL2, EDA, LRRN1, SOX12, KCNC1, SELENOT, RECQL, SCN7A, NSUN4, PEG3, BID, GATC, TIAM1, DMAC2L, AKAP6,
RFTN2, APBB2, RRAGA, AKAP11, TNFAIP3, REPS2, JRK, IRS2, BICD2, IL2RB, MRPL41, TMEM237, KCNQ3, PAX8, DIPK2B, SEC61A1, ATF7, ARLN, USP37, LINC01465, GOLGA6L9, RAPH1, CDK6, TPCN2, CCDC144NL,
RASGEF1A, SIK3, SRP9, PLAG1, CCDC71L, SLC2A2, TMC5, PDE5A, RNF112, GOLGA6L1, ZNF565, ANO1, CSRNP1, UNC13A, PSMA1, TFDP2, PIM1, PHF8, NIPA2, ZNF267, RUBCN, EXTL3, ZNF471, POP4, MRPL19,
ZNF605, RRM2, ARL8A, DDIT4L, DZIP3, SLC25A36, RAP2A, SOCS5, CPM, GATA4, LANCL3, AK4, ANKRD12, ICOSLG, RTN3, ENTPD1, PPDPFL, H2AJ, FAM120A, MPL, PTCH2, REM2, PRKRA, ZNF419, INSR,
PTCD2, TMEM184B, ISLR2, TMEM45B, ZNF468, RUFY3, LYPD6B, ORC6, CLMP, EVC, THUMPD1, NXN, MYLK4, ZCCHC10, NACC1, GARRE1, TMEM87A, PROSER2, ZNF623, DUSP3, TBC1D14, PICALM, KPNB1, B3GAT1, CELF6,
ZNF479, TMCC1, URI1, CCT6A, ADIPOQ, AXIN2, ZZZ3, C10orf88, NUP160, SRRM4, AIP, VCPKMT, MAML3, SLC44A5, TRMT9B, PDE10A, CYP1B1, MYO1E, SLC38A10, CANX, RNLS, ZNF614, LPP, RBBP4, EPHB4,
TUB, ATAD2B, PAX1, ANXA13, POU3F2, SCAI, KIAA1210, SLC37A4, IDS, FFAR3, ZNF845, SOS1, SYNJ2BP, WNK3, CEMIP2, SLC30A7, EDC4, SP8, ADM5, TSEN54, PDPN, LIMK2, TMEM192, NRN1, NDST3,
RNF169, PAK5, CDYL, RFFL, SLC35E2A, EIF4E3, CDON, ZNF326, TRPC6, PTAR1, BABAM2, BLTP3A, RETSAT, CCDC6, PLXDC1, TKFC, STK38L, FGF1, AKT3, LRPAP1, KIF3C, PDYN, RBMS2, LRRK1, CDR2,
CC2D1B, SEC14L5, GINS4, ZNF624, RASGRP4, WNT2, OTX1, MAT1A, UBE2K, SOX6, VAPA, TET2, ZNF718, MMS22L, TRAM2, EXOC3, TTC9, DDX3X, MDGA1, NPPB, ADCY5, SCML4, DOCK1, TM9SF3, PALLD,
RAB11FIP2, CTAGE6, SPN, CPPED1, PIK3C2A, ZFAND3, BLCAP, GRK2, MLF1, CCND3, FCGR2A, ADAMTS5, CD300E, DDX17, GJC1, FUCA1, FBXO31, ZNF626, FCRL4, VAPB, SOX5, AHRR, B4GALT1, BTBD7, EEPD1,
ZNF772, BEND7, HSDL2, ST6GALNAC6, PTCHD1, ZNF404, LDHB, PGM5, ALDH5A1, TIMM8A, LIMS1, PUS10, ARID1A, ACP6, KBTBD12, ESYT3, GLUD2, FBXO34, RHBDD1, NALF2, TAF13, TMC7, NCAM1, PURB, RLIM,
PAICS, C3orf62, CCDC97, HABP4, PTPRA, PPAN-P2RY11, RAB5B, KCNK13, ADGRG2, ZSWIM6, TP53TG3, CCSAP, GK5, BIRC3, GPR85, ZNF677, CRY2, PGP, KIF14, C2orf80, ACHE, UNC5C, ARHGAP35, ANKH, TMEM62,
FBXO45, CYP2S1, HINFP, ZNF618, INTS2, FETUB, SNX29, INSM1, SON, THAP4, ZNF28, RAVER2, SEC22C, DUSP5, SEMA3G, PTDSS1, LCN15, SERF2, SLC1A2, SCRT1, HS6ST2, TRAK2, DKK2, INPPL1, GRB10,
TMEM229B, ATP1B2, UBE2Q2, MACC1, INPP5E, SEC14L2, EIF5B, SLC5A9, CD2BP2, ALX4, ZNF704, KCNJ10, PIGM, RBPMS2, RPL27A, ZNF107, MYSM1, RPL31, RAB31, C9orf43, DAG1, YAP1, MAB21L3, ASPNAT, SOX17,
MLXIP, PRR3, LENG8, SKA2, MEX3B, GEMIN8, DOK5, LRRC7, VSIR, CAVIN2, SSX2IP, ZNF41, DRP2, EIF4B, PEBP1, STX11, FFAR4, LAMC1, TFCP2L1, ZNF816, IKBKB, ATPAF1, UBASH3A, HS6ST3, PTPRQ,
SPATA31D4, ASPH, DEDD, TRIB1, AMER1, TMEM164, BACH2, ILDR2, FZD2, FOXF1, NHLH1, TLR5, ZNF81, KIT, GSTM4, CLN6, C2orf69, RIT2, ZNF83, CRKL, SHB, RSL24D1, HEG1, SLC25A30, HOMEZ,
UHMK1, RAP2B, PAIP2B, N4BP2, TMEM67, UBE2D4, SDK2, TPRG1, XYLB, ZNF781, KRT74, CEP95, ZNF136, MZT1, GJA3, POLDIP3, WTAP, PITPNM3, ZNF416, NFAM1, TCF12, GDNF, OLFM2, PTPRE, NEMP2,
LAPTM4A, HECTD3, RAB3GAP1, PTPN18, NRG1, CNTN5, PCDH17, ADAT2, PHC3, CFC1, UNC5D, ITPKB, DNAJC5B, ZKSCAN5, DGKE, ATXN7, NXPE3, TCEAL7, CAMK2G, IQSEC3, SELE, WBP4, SLC12A6, FAM110B, VWA1,
ANKFY1, ZNF283, RIPK4, PDCD2, CDC42SE1, TFE3, TXLNG, NEGR1, GSK3B, INPP4A, FMO2, ZXDC, MTUS2, PGAM5, ZNF493, ERBB4, H2BC18, NR4A1, CYP4V2, PLEKHA8, ZNF148, CBL, BMPER, KIF22, TIPE1,
TENT5D, SLC22A9, CYP20A1, PLEKHA6, TMEM132B, RIMBP3, AAR2, UNG, CCDC14, RPA1, NRG4, ZNF554, SYT7, ING5, NKX3-2, ZNF285, HOXA5, FOXD4L3, GATAD1, FAF2, ZSWIM2, ZNF678, MIP, DBF4B, MFSD11,
TRPS1, FAXDC2, MAST4, ADGRA1, TMF1, UGDH, UBE2QL1, HPS1, SLCO1B3, RAB11FIP1, L2HGDH, KIAA0825, CNOT4, ZBTB24, KIAA1143, RANBP17, HLA-DQA1, HIGD1A, PHPT1, CANT1, SLC2A12, RIMKLA, SOX13, RSBN1, FABP3,
DLC1, SGO2, PATL2, TMEM64, GRAMD4, PDCD1LG2, KLF9, TBL1XR1, SEMA3F, ERMN, UNC80, CSRNP3, TMEM128, PTPN14, ZNF805, HNF4A, DNAJC6, CTTNBP2NL, TM2D2, APOOL, TP53TG3B, FAM20C, UCK2, EXO5, ZNF558,
RHOBTB3, MARCHF5, STMP1, EEF1A1, ALPG, LRRC45, XRN1, GLS, ZNF185, YWHAZ, PRRT3, LY6S-AS1, ATP8A2, PRKAB2, RAB43, MUC21, PDCD10, TBK1, CDCP1, SYAP1, KIF1A, RPS6KB1, PBRM1, WNT10B, CERS2,
SELENOI, ARPP21, RAD52, MAP3K8, RNF144B, PRLHR, OTC, S1PR3, ROR1, ZNF43, DNAAF5, AGMO, RNF14, CREBL2, TBC1D28, MYO5B, TANGO2, RNF7, HNRNPA2B1, NYAP2, EFNA1, SMARCA5, NETO1, FZD4, RNF150,
PPP1R18, NUTM2G, SEL1L, ARL6IP5, MAP1LC3B, E2F4, ZMAT3, IRAG2, PCDHB3, PRICKLE1, NKIRAS1, CNDP1, AP4S1, ZNF395, MXD1, ADCYAP1, ATP5PB, ZC3H12D, AKR1B1, REEP5, LAMB3, ATM, SLC25A42, SNX18, VTI1A,
IMPG2, MARVELD1, KLHL29, ARPC3, IBA57, EHMT1, SDHAF1, LITAF, TMEM26, SPRYD4, GATAD2A, NRIP1, KLHL2, XG, TTC17, ZCRB1, TACR1, CFAP47, OAZ2, MIB1, GOLGA4, RAD18, BCKDHB, AFF2, RHOBTB1,
SLC12A2, LBR, SLITRK4, DHX8, DYNC1LI2, SESTD1, RAP1GAP2, HOXC5, DLG1, SLC30A6, KDM2A, TBX22, CNOT6L, ENOX1, TMEM35B, DOC2A, PCDH7, CTC1, TREML2, FBXO21, ZBTB41, SPSB1, ADAM8, EEIG2, EYS,
SLC25A15, USP13, AGTRAP, FUNDC2, CASC3, LRATD1, ZNF273, LRRC27, SKAP1, FMN1, ZNF253, GALNT7, RIMOC1, COPS8, EMC8, P2RY11, SPTB, PPP1R13L, FAM20B, PAPPA, TNS1, BAIAP2L1, ATP2A2, SETBP1, MICAL3,
CBX6, SMURF1, ZNF98, RFC1, COA7, CIT, CBY1, SMOC1, USP31, OSTC, BPHL, QSOX2, CD44, SBNO2, SLC7A11, DTX3, FNBP4, SNX11, SULT4A1, SLC5A5, FBXL7, ARHGAP19, SYNRG, PIK3IP1, GORASP1,
FOXL2NB, SPRY2, RAB7A, SERPINB2, CYTH1, SCD, ZNF652, RAB11A, TGOLN2, SIRPB2, ACTR2, ZNF93, ZNF844, NAP1L1, SWAP70, SLC17A2, NUFIP2, ZNF672, GNG2, MARK1, DHX37, ATP6V1C1, LHX6, PFKFB2, XPNPEP3,
MVB12A, FSHB, SEC22A, IFNW1, RAB3B, STK24, DDX6, RAP1B, ZNF138, FRYL, PABPC5, GALNT13, GRK3, ADCY3, C2CD4C, SCN3B, SNCA, RHBDL3, SHE, ADAMTS6, KCMF1, ARHGEF3, NEUROD1, RIMBP2, SHC3,
ZKSCAN2, PHTF2, CCNYL1, MARCKS, PYROXD1, SYNJ2BP-COX16, BBX, TXN2, DOK6, TLR7, PTBP2, HYCC2, UBE3A, TRIM9, ZNF264, IGLON5, RBM7, GABRA6, COX16, ECT2L, SEH1L, SMG7, GRAMD1C, PCMTD2, BMPR2,
ISY1-RAB43, BARHL1, DDA1, FASTKD2, ANTXR2, THSD4, TCHP, HADH, RHOU, ASCC1, SLC28A1, BOP1, ESYT1, ANKRD13A, LINC02902, NUCKS1, AP1G1, SLC39A8, SNTB2, SMAD9, TINAG, SH2D3A, KDM5B, RABL6, IRGQ,
ZFP37, SEMA3D, DNAJC5, PLGLB1, MRTFB, KRTAP4-2, PSPC1, ISCA1, PARP11, ETS2, B3GALNT2, ENPEP, ZNF813, PCSK6, PTCD3, SPTBN1, PNRC2, PIP5K1C, MYT1, CDC23, SLK, NT5C2, ADAM19, SMC1A, GNAQ,
VPS13C, AGBL5, OPCML, PRRC2B, PCSK9, BEST1, IFT70A, CTSS, KLHL42, NUDT18, PEG10, TBX18, HES7, MYT1L, MATCAP1, LGALS8, PHKB, YME1L1, NME4, MORN4, MMAA, MPPED2, ZNF705D, DBX2, TMEM106B,
MCFD2, ZBTB44, N4BP1, PTP4A3, RNF144A, KIF3A, PLEKHB2, RNASEL, STBD1, SOX11, ZBTB47, FNDC7, RABAC1, PARVA, UBE4A, MICOS10, GUCY1B1, PDK3, TBXA2R, SGK3, GBP6, BAG1, MOB1B, ZNF639, CTXN1,
MTMR12, TLN2, PCDHB4, HTATIP2, SRSF6, UBA2, ITGA6, CUL2, USP25, CD93, THAP3, IDO2, GFRA1, NFAT5, KLHDC8B, EXD2, P2RY6, CPB2, TSPYL1, GPAT3, ARHGEF6, MAFG, KLHL15, GATA3, PLAC4,
BCAT1, FOXD4L6, PDIK1L, PPM1A, SLC24A4, ACOT11, PLRG1, LIN7C, ATP6V0A1, KLF15, STX7, IL21R, PRR14L, ZDHHC15, PTGS1, SMAD4, TMEM182, DHX15, MYCN, SEPTIN11, MANEA, CC2D2A, ATF7IP, INSYN2A, TM9SF1,
ADCY7, PPCDC, COL5A1, CXorf38, GDE1, MEMO1, ONECUT2, DCPH1, MPZL1, GAS7, IQCE, ZNF197, CD163, DAB2, RBM12, ZNF667, BAG5, MTMR3, HNRNPU, MS4A3, MAPK4, SEPTIN9, ITGB8, MME, EID2B,
ZNHIT3, KITLG, PICK1, AMPH, XPR1, SPECC1, PROX1, NPM1, MIEF2, ALG9, APOBEC3D, SSH2, PLGLB2, ZMYND11, CHRM1, TJP2, RIMKLB, IMPA1, LRRFIP1, ECM2, CCDC121, MRPL52, TDRKH, KRR1, NKPD1,
ZNF701, YPEL1, MAGI3, HNRNPA3, PAPSS2, IQCK, SF3B3, NEDD4, MAPT, CALB1, FAM13A, AVPR2, TLCD5, ACOT9, ZNF440, PLEKHH1, CACNA2D2, ZNF765, B3GNT2, CHD2, APOL4, SCARB1, DIS3, ARHGAP32, FBXO47,
GFAP, MYO10, CLEC4M, POFUT4, FMR1, KLF8, ARHGEF17, OSTM1, IGF2R, KIF1B, RAB33B, ITGA10, GARIN5B, CLHC1, SH3D19, PVR, TUBB1, DLGAP1, CASP10, G2E3, TIMP2, MXD3, CILP, PDPK1, QSER1,
LHPP, TENM1, SPOPL, KANSL3, IL17D, MTDH, RIMS4, RMI2, KCNA1, USF3, HSD11B1L, LIFR, TMEM132D, ARPP19, ZNF25, BRIP1, SLC25A53, CYTH2, AADACL4, UBOX5, TMEM38A, CXXC1, PPP1R15B, EGR2, OAS2,
SH3BP2, NABP1, ZNF697, FCMR, GPATCH2L, TBL1X, TSN, ZNF582, CLCN7, ZNF518A, OTULINL, ZNF470, WDR33, EIF4A2, YBX1, CUL3, TRAF1, DDX31, STK11, APIP, MEX3C, RNF2, ZNF70, ARNT2, TAL1,
PLCXD2, POP5, PRTG, GNB4, G3BP2, ZNF835, GAPVD1, ATXN3L, ETV5, SACK1F, ADGRA2, PTPRK, FNIP1, CTDSP2, ST3GAL3, SPRY3, CYRIB, LIN28A, TGIF2, PLPP5, RNPC3, GNE, MRPS6, POPDC1, SLC19A4P,
ZNF507, ZNF236, CHP2, RAB3A, ZNF792, ZNF506, PITPNM2, CAMSAP2, CDK18, PARM1, POLR2F, MTG2, TCOF1, RAPGEFL1, HIPK2, ZNF596, WDR6, ITFG1, EFS, YTHDF3, KIF2C, RBL2, UFL1, SERINC5, PLP2,
SPATA31D3, ZXDA, NAA50, LRCH2, ERBB3, FCSK, KLHL8, PMF1, SUCO, VPS52, GABRB3, SATB2, SLC22A15, PGAP2, TAF4, DNAL1, TIMP3, CALU, MYOCD, ERMP1, PLEKHA2, FAM53B, DIMT1, GABARAP, SACM1L,
MMD, NIPA1, POLR1C, STRN, FOXO3, RFX2, PRSS23, ZNF737, UGGT1, ATP8A1, IGF2BP1, PDLIM5, TUBGCP3, CXCL12, ARSD, TTLL12, SLC6A6, AFAP1, EVI5, FRRS1, RNF41, KLHL24, TBC1D20, C1orf21, ERC2,
ATP11AUN, POLR3B, TMEM127, ENDOD1, PSMF1, CNTD1, EPB41, FMOD, CLIP1, MAK16, IL16, NPAT, CDH6, KDM4A, MGAT4A, DLL1, MTMR4, ZNF516, KAT6B, ARL4A, USP15, ABLIM1, NFYB, MLLT10, STOM,
ENPP2, OGN, OTUD6B, CNOT6, POLR2C, INTS6, GBP4, SORL1, SNX16, SLC25A45, DLD, SGPP1, KBTBD11, SYNPO2, BEX3, CEP162, FAM110C, LIAT1, PMEPA1, CHRNA5, CYB5R3, EIF2AK1, ADSS2, SH3TC2, XRCC3,
ZC3H12C, HECA, ABT1, ATL2, ELL2, KRTAP5-4, ZMYM6, FAN1, ZFX, DPP9, AFF1, MLH3, VPS13D, FOXK1, BMS1, ZNF22-AS1, TCF4, QKI, ZNF430, GABRG1, HECTD2, RSAD2, MMP8, POGLUT3, AJAP1,
APCDD1, CBR4, IER3, ZNF324B, PARP9, PAPOLA, ZNF117, GIMAP6, SLC25A32, RD3, KLF12, FCGR2C, PPP1R12B, TMEM231, ZKSCAN1, FSIP1, GOLGA6L6, ARL14EP, AGO3, CIAO1, SAP18, ANKRD39, ZNF716, PITPNA, RHOT2,
VCL, UBL3, CHPF, KDM2B, WDR76, ZNF763, FOXE3, SNX9, ZNF540, CCN2, KPNA1, PPP2R5C, DHX9, UBXN10, E2F2, ATF3, FBXO11, MFAP3, CPLANE1, IGF1R, DEPTOR, NTRK2, METTL21A, DDX60L, EDA2R,
RAB15, OXTR, AATF, ZNF254, WDR5B, R3HDM1, ANLN, GUCY1A1, ELAVL1, PML, TSPYL5, SLC30A2, MATR3, TACC1, PSD3, ZFR2, CD47, CCDC88A, ADM2, DENND11, ARRDC3, KIAA0408, SMAP2, PCBD2, SMIM12,
GABRP, MAP3K7CL, FOXP1, NF1, RICTOR, TADA2B, IFT57, SERBP1, ZNF696, FOXE1, PM20D2, RBM14, NIT1, FAM222B, MLIP, GOLM2, OPA1, SLC25A28, ACTR1B, TOM1L1, RIMBP3C, WDR89, TCEAL5, ZNF736, EPOP,
P2RY1, PKHD1, DDAH1, PFAS, SLC9A2, AGPS, ZNF589, FOSL2, PDP2, SPMIP4, MRPS25, PRPF38A, USB1, ADNP2, GPRC5B, MBNL3, RDH8, LURAP1, ELK4, ZNF875, CDS2, CEP57L1, CRTAP, N4BP3, SPATC1L,
P2RY10, IRX5, CASD1, COL12A1, UBE2E3, TMEM209, GOLGA6C, GOLGA3, PPIE, PPARGC1A, MTURN, CLPX, STK36, ARHGAP26, CD69, KRT85, FLVCR2, SRGAP3, MYO1D, TMEM135, GATA6, AMOT, LRFN2, PABIR2, TSR2,
TENT4B, SERTAD2, ARHGAP29, KIAA1328, LINC02693, TFEB, ARL13B, IQGAP2, PRR15L, OSBPL10, DESI2, RAPGEF3, MED22, ZDHHC9, RBFOX2, RFX6, PABPN1, NRXN3, POLM, TEAD1, ADGRF2P, IFT54, SYNC, ZNF721, TMED2,
SOD3, PLAGL2, PFKFB3, KCNA4, SORD, DISC1, ZC3H11A, SOX8, ZZEF1, RAPGEF6, SEPTIN8, CLYBL, MBD4, EMC10, CD300LG, UNC45B, BHLHE40, WNT5A, FNDC3B, SNX30, PARD6G, LYG2, ZNF708, SHROOM2, SPTBN4,
ZNF431, LARP1B, SLC12A5, PLCB1, ZNF546, UBE2NL, STN1, PTBP3, PARD3, HUNK, RPS6KA3, GPR12, TMEM92, TCEAL1, TSHZ3, LPGAT1, ZNF91, SEMA4D, PLA2G12A, MSRB3, MN1, ERCC2, PRLR, CDC42SE2, RIC3,
BCL9L, NEXMIF, NFIB, NSD2, NHLRC3, PTGFR, CCDC85C, SOCS4, MTHFS, FXR2, MIER3, MTCL3, SNX1, OXCT1, LINC00598, F8A1, SCNM1, GTF3C5, CHRNA2, LRRC49, ATP9A, BAZ2A, MLF2, HIP1, GLIS3,
METAP2, IQGAP1, TMEM154, DUSP16, SMPD3, RABGEF1, CDK4, FGF7, IL1RAP, INO80D, ZNRF3, MAGOHB, TRAF6, DDHD1, EDEM3, SHISA9, SMC5, ZNF578, PEX13, HS2ST1, CEP19, BNIP3L, GZF1, ABR, GOSR2,
ALG10B, SDR42E1, IPMK, PALS1, GJA5, PCGF3, KRTAP15-1, BTBD9, HSPBP1, ALPK3, TLCD4, IRF4, IRAK4, KRT80, SUPT7L, MTHFD2, SVIP, CLCN3, MOB3A, TNKS2, RSL1D1, TMEM52B, ZNF208, ZNF77, EML4,
GRPEL2, OPTN, AK3, NT5E, PPP1R16B, CLEC14A, KLF5
